# adult locomotory behavior

Organism: Danio rerio
Source: ZFIN single-gene phenotypes, by affected structure or process
Aspect: biological process

Locomotory behavior in a fully developed and mature organism.

Genes whose perturbation gives this phenotype (3):
- rfc2 (replication factor C (activator 1) 2): (decreased occurrence) rfc2<ck179a/+> ZDB-PUB-241008-4
- trpm7 (transient receptor potential cation channel, subfamily M, member 7): (behavioral quality of a process) trpm7<j124e1/j124e1> ZDB-PUB-050413-15
- shank3b (SH3 and multiple ankyrin repeat domains 3b): (process quality) shank3b<fdu201/fdu201> (TU) ZDB-PUB-180406-5

Identifier: GO:0008344
Synonyms: adult locomotory behaviour
Parent terms: is a locomotory behavior; is a adult behavior
